Organism: Homo sapiens
Source: Harmonizome dataset DISEASES Text-mining Gene-Disease Association Evidence Scores
Set type: disease
Association: gene-disease associations from automated text-mining of biomedical literature
Measurement: association by text-mining

Genes (262):
FN1, CRP, SH3BP5, PRTN3, SERPINH1, F3, AMDHD2, MATK, DLL1, NPL, SUMF2, CD79A, F2, PMS2P1, RTP4, CS, CEACAM8, CD4, CNMD, CAT, URB2, PRF1, MTM1, KCNJ13, LNX2,
IVD, FBXO21, HSPD1, GLRXP3, PLAT, ALB, SFI1, LNX1, LAMTOR3, PIK3C2A, CCDC112, C1QBP, OR10T2, NEUROD4, NLRC5, OR6B2, LBP, OR4F29, ITGA2B, PLEK2, PIDD1, AQP9, FCGR2A, TMEM131, MSRA,
GPR84, IL6, SLURP1, GAPDHS, ESYT1, HPR, LYZ, ST20, ERAS, AGRN, F5, SMUG1, ARRDC3, HP, NALF2, PCSK6, SERPINC1, TAX1BP1, F12, APEH, SLC6A1, ICAM1, APOH, VPS4B, VCAM1,
TNNI3, LCK, PEX19, ARMC10, SSRP1, EMC3, OR10K2, NAA10, FAM120A, FBN1, TNMD, LEFTY1, CCNE1, PLG, BTNL2, SCPEP1, TNF, NEUROD2, PRB3, FIP1L1, PTPRN2, SRPX2, NDUFS2, SCIN, MPO,
CNOT8, OR5K1, PER2, CYP4V2, OR3A1, SUCLG2, IL10, MUC21, DNPH1, F8, IL16, ALLC, NECTIN1, JMJD6, GNB1, PTCH1, EPX, NQO2, WDFY2, MARCO, CNOT1, IDH3G, GNPDA1, RNF19B, PRIMA1,
IDH3A, GAPDH, ENO1, CDAN1, PER1, VWF, SECISBP2, RND3, TOX, IDH3B, MTUS1, CXCL8, TBX1, GOT1, PDP1, LTF, SLC43A2, CXCL16, MUC5B, CCL23, AURKC, TIMP1, GOT2, PDGFRA, IGLV9-49,
SLC6A11, WDHD1, C5AR1, KMT2A, SLC6A7, ENTPD2, PPBP, MPIG6B, STAG2, TLR2, CYTIP, TCEA1, TLR4, GUSB, OCM2, ADSL, ICA1, ITGA2, PKP2, PPIA, BAG6, ALPG, ALPP, SOCS5, KARS1,
ALPL, OCM, NPB, KAT8, TSN, PF4, SELE, FUT2, GH2, PHF12, ATOH1, ADORA2B, MOGS, IARS1, RNH1, C1S, HTRA3, IFI30, IGLV3-10, LRSAM1, DYNC1I2, RAET1E, SEBOX, ODC1, DFFB,
PNMA1, ITGA4, HTRA1, HCAR2, IL1B, MAZ, RGMB, FTL, FTH1, GLB1, CFP, CD99, ALOX15, RAD23B, FBL, SLC7A5, S100A11, TRIM21, ATG4C, HM13, MED28, HLA-E, EVC, KIF21A, JPT1,
SLC25A16, PROC, NAAA, PNP, PRSS21, LPO, SERPINF2, IVL, GLUL, THBD, CSF1R, ELOVL6, POMC, MAFB, KRT83, ZNF77, SCG5, ADGRV1, PPEF1, SERPINE1, TXNRD1, CR2, OR10R2, PTH1R, CD5,
CFH, SELP, KDR, GPR162, WIF1, ITGB3, MAPK8, ANXA5, MTHFR, AHR, RFXANK, CEACAM6

Gene list: endocarditis
A heart disease involving non-infectious inflammation of the endocardium (inner layer of the heart).. Inflammation of the inner lining of the heart (ENDOCARDIUM), the continuous membrane lining the four chambers and HEART VALVES. It is often caused by microorganisms including bacteria, viruses, fungi, and rickettsiae. Left untreated, endocarditis can damage heart valves and become life-threatening.|Inflammation of the endocardium. (Experimental Factor Ontology, EFO_0000465)
